Gene list: abnormal eye distance/ position
Species: Mus musculus (genes given as human orthologs)
Database: Harmonizome dataset MPO Gene-Phenotype Associations
Description: abnormal placement of the eyes in relation to each other or in relation to other craniofacial structures (Mammalian Phenotype Ontology, MP_0001299)
Link: http://www.informatics.jax.org/searches/Phat.cgi?id=MP:0001299
Set type: phenotype
Association: gene-phenotype associations from phenotyping studies of knockout mice
Measurement: association by various assays depending on phenotype

Genes (47):
- LPAR1 (lysophosphatidic acid receptor 1)
- ABCA5 (ATP binding cassette subfamily A member 5)
- LMNA (lamin A/C)
- MTHFR (methylenetetrahydrofolate reductase)
- CISD2 (CDGSH iron sulfur domain 2)
- MMP14 (matrix metallopeptidase 14)
- DYNC2H1 (dynein cytoplasmic 2 heavy chain 1)
- CPAP (centrosome assembly and centriole elongation protein)
- LHFPL2 (LHFPL tetraspan subfamily member 2)
- FGFR2 (fibroblast growth factor receptor 2)
- L1CAM (L1 cell adhesion molecule)
- DST (dystonin)
- PITX2 (paired like homeodomain 2)
- PGAP1 (post-GPI attachment to proteins inositol deacylase 1)
- INHBA (inhibin subunit beta A)
- SH3PXD2B (SH3 and PX domains 2B)
- PFAS (phosphoribosylformylglycinamidine synthase)
- SLC39A13 (solute carrier family 39 member 13)
- PTCH1 (patched 1)
- FGFR1 (fibroblast growth factor receptor 1)
- MKS1 (MKS transition zone complex subunit 1)
- TBX15 (T-box transcription factor 15)
- RAF1 (Raf-1 proto-oncogene, serine/threonine kinase)
- HESX1 (HESX homeobox 1)
- CRKL (CRK like proto-oncogene, adaptor protein)
- IFT57 (intraflagellar transport 57)
- FGFR3 (fibroblast growth factor receptor 3)
- ARSB (arylsulfatase B)
- PTPN11 (protein tyrosine phosphatase non-receptor type 11)
- NRTN (neurturin)
- HECTD1 (HECT domain E3 ubiquitin protein ligase 1)
- TOM1L2 (target of myb1 like 2 membrane trafficking protein)
- SOS1 (SOS Ras/Rac guanine nucleotide exchange factor 1)
- OTX2 (orthodenticle homeobox 2)
- PITX3 (paired like homeodomain 3)
- COL2A1 (collagen type II alpha 1 chain)
- DISP1 (dispatched RND transporter family member 1)
- ITGB1BP1 (integrin subunit beta 1 binding protein 1)
- MMP2 (matrix metallopeptidase 2)
- ITGB1 (integrin subunit beta 1)
- DNMT3B (DNA methyltransferase 3 beta)
- DDR2 (discoidin domain receptor tyrosine kinase 2)
- FOXF2 (forkhead box F2)
- FREM1 (FRAS1 related extracellular matrix 1)
- CTNNB1 (catenin beta 1)
- PDCD1 (programmed cell death 1)
- FGF9 (fibroblast growth factor 9)
